# cellular response to retinoic acid (GO:0071300)

Organism: Homo sapiens
Source: miEAA, GO Annotations indirect mature

microRNAs (693):
hsa-let-7a-3p, hsa-let-7a-5p, hsa-let-7b-3p, hsa-let-7b-5p, hsa-let-7c-3p, hsa-let-7c-5p, hsa-let-7d-5p, hsa-let-7e-5p, hsa-let-7f-1-3p, hsa-let-7f-2-3p, hsa-let-7f-5p, hsa-let-7g-5p, hsa-let-7i-5p, hsa-miR-1-3p, hsa-miR-100-5p, hsa-miR-101-3p, hsa-miR-101-5p, hsa-miR-103a-3p, hsa-miR-105-5p, hsa-miR-106a-5p, hsa-miR-106b-5p, hsa-miR-107, hsa-miR-10b-3p, hsa-miR-10b-5p, hsa-miR-1180-3p,
hsa-miR-1183, hsa-miR-1185-1-3p, hsa-miR-1185-2-3p, hsa-miR-1193, hsa-miR-1202, hsa-miR-1207-5p, hsa-miR-1208, hsa-miR-122-3p, hsa-miR-122-5p, hsa-miR-1224-3p, hsa-miR-1224-5p, hsa-miR-1226-5p, hsa-miR-1228-3p, hsa-miR-1233-5p, hsa-miR-1237-3p, hsa-miR-1237-5p, hsa-miR-124-3p, hsa-miR-1245a, hsa-miR-1246, hsa-miR-1247-3p, hsa-miR-1247-5p, hsa-miR-1248, hsa-miR-1249-5p, hsa-miR-1255a, hsa-miR-1255b-2-3p,
hsa-miR-1255b-5p, hsa-miR-125a-3p, hsa-miR-125a-5p, hsa-miR-125b-5p, hsa-miR-126-3p, hsa-miR-1262, hsa-miR-1265, hsa-miR-1273h-5p, hsa-miR-1275, hsa-miR-1277-5p, hsa-miR-1279, hsa-miR-128-1-5p, hsa-miR-128-3p, hsa-miR-129-1-3p, hsa-miR-129-5p, hsa-miR-1297, hsa-miR-1301-3p, hsa-miR-1304-3p, hsa-miR-1305, hsa-miR-1306-5p, hsa-miR-132-3p, hsa-miR-1321, hsa-miR-1323, hsa-miR-136-5p, hsa-miR-138-5p,
hsa-miR-139-5p, hsa-miR-140-3p, hsa-miR-140-5p, hsa-miR-141-3p, hsa-miR-141-5p, hsa-miR-142-3p, hsa-miR-143-5p, hsa-miR-145-5p, hsa-miR-1468-3p, hsa-miR-148a-3p, hsa-miR-149-3p, hsa-miR-150-5p, hsa-miR-154-3p, hsa-miR-154-5p, hsa-miR-155-3p, hsa-miR-155-5p, hsa-miR-15a-3p, hsa-miR-15a-5p, hsa-miR-15b-5p, hsa-miR-16-5p, hsa-miR-17-3p, hsa-miR-17-5p, hsa-miR-181a-5p, hsa-miR-181b-5p, hsa-miR-181c-5p,
hsa-miR-181d-5p, hsa-miR-182-5p, hsa-miR-1827, hsa-miR-183-3p, hsa-miR-183-5p, hsa-miR-185-5p, hsa-miR-186-3p, hsa-miR-186-5p, hsa-miR-187-5p, hsa-miR-188-3p, hsa-miR-18a-3p, hsa-miR-18a-5p, hsa-miR-18b-5p, hsa-miR-1909-3p, hsa-miR-190a-3p, hsa-miR-191-3p, hsa-miR-1910-3p, hsa-miR-1910-5p, hsa-miR-1914-3p, hsa-miR-192-5p, hsa-miR-193b-3p, hsa-miR-194-3p, hsa-miR-195-5p, hsa-miR-197-3p, hsa-miR-1976,
hsa-miR-199a-5p, hsa-miR-19a-3p, hsa-miR-19b-3p, hsa-miR-200a-3p, hsa-miR-200b-3p, hsa-miR-203a-3p, hsa-miR-203a-5p, hsa-miR-204-5p, hsa-miR-205-5p, hsa-miR-2054, hsa-miR-206, hsa-miR-20a-5p, hsa-miR-20b-3p, hsa-miR-20b-5p, hsa-miR-21-5p, hsa-miR-211-5p, hsa-miR-2110, hsa-miR-2114-5p, hsa-miR-2116-3p, hsa-miR-215-5p, hsa-miR-218-5p, hsa-miR-219b-3p, hsa-miR-221-3p, hsa-miR-222-3p, hsa-miR-223-3p,
hsa-miR-224-5p, hsa-miR-2276-5p, hsa-miR-2277-5p, hsa-miR-2278, hsa-miR-2355-5p, hsa-miR-2392, hsa-miR-23a-5p, hsa-miR-23b-3p, hsa-miR-23b-5p, hsa-miR-24-3p, hsa-miR-2467-3p, hsa-miR-2467-5p, hsa-miR-25-5p, hsa-miR-26a-1-3p, hsa-miR-26a-5p, hsa-miR-26b-5p, hsa-miR-27a-3p, hsa-miR-27b-3p, hsa-miR-2861, hsa-miR-297, hsa-miR-29a-3p, hsa-miR-29a-5p, hsa-miR-29b-3p, hsa-miR-29c-3p, hsa-miR-300,
hsa-miR-302a-3p, hsa-miR-302b-3p, hsa-miR-302c-3p, hsa-miR-302d-3p, hsa-miR-302e, hsa-miR-302f, hsa-miR-3065-3p, hsa-miR-30a-5p, hsa-miR-30b-3p, hsa-miR-30b-5p, hsa-miR-30c-1-3p, hsa-miR-30c-2-3p, hsa-miR-30c-5p, hsa-miR-30d-5p, hsa-miR-30e-5p, hsa-miR-31-5p, hsa-miR-3121-5p, hsa-miR-3122, hsa-miR-3126-5p, hsa-miR-3133, hsa-miR-3135b, hsa-miR-3136-3p, hsa-miR-3141, hsa-miR-3144-3p, hsa-miR-3145-5p,
hsa-miR-3148, hsa-miR-3150b-3p, hsa-miR-3154, hsa-miR-3170, hsa-miR-3184-5p, hsa-miR-3187-3p, hsa-miR-3194-3p, hsa-miR-3194-5p, hsa-miR-32-3p, hsa-miR-320a-3p, hsa-miR-324-3p, hsa-miR-324-5p, hsa-miR-329-3p, hsa-miR-335-5p, hsa-miR-338-3p, hsa-miR-338-5p, hsa-miR-33a-3p, hsa-miR-33b-5p, hsa-miR-340-5p, hsa-miR-346, hsa-miR-34b-3p, hsa-miR-34b-5p, hsa-miR-3606-3p, hsa-miR-3612, hsa-miR-3614-5p,
hsa-miR-362-3p, hsa-miR-3622b-5p, hsa-miR-363-3p, hsa-miR-3652, hsa-miR-3663-5p, hsa-miR-3664-3p, hsa-miR-3665, hsa-miR-3667-3p, hsa-miR-3672, hsa-miR-3675-3p, hsa-miR-3681-5p, hsa-miR-3685, hsa-miR-3689a-3p, hsa-miR-3689b-3p, hsa-miR-3689c, hsa-miR-3689d, hsa-miR-369-3p, hsa-miR-3691-5p, hsa-miR-370-5p, hsa-miR-3714, hsa-miR-371a-5p, hsa-miR-372-3p, hsa-miR-373-3p, hsa-miR-374a-5p, hsa-miR-374b-5p,
hsa-miR-375-3p, hsa-miR-376a-5p, hsa-miR-376c-3p, hsa-miR-377-3p, hsa-miR-377-5p, hsa-miR-378a-5p, hsa-miR-381-3p, hsa-miR-383-3p, hsa-miR-3908, hsa-miR-3910, hsa-miR-3913-5p, hsa-miR-3915, hsa-miR-3924, hsa-miR-3925-3p, hsa-miR-3926, hsa-miR-3928-3p, hsa-miR-3929, hsa-miR-3934-3p, hsa-miR-3934-5p, hsa-miR-3937, hsa-miR-3941, hsa-miR-3972, hsa-miR-409-3p, hsa-miR-409-5p, hsa-miR-410-3p,
hsa-miR-421, hsa-miR-423-5p, hsa-miR-424-5p, hsa-miR-425-5p, hsa-miR-4252, hsa-miR-4257, hsa-miR-4260, hsa-miR-4262, hsa-miR-4263, hsa-miR-4266, hsa-miR-4267, hsa-miR-4268, hsa-miR-4270, hsa-miR-4271, hsa-miR-4278, hsa-miR-4279, hsa-miR-4282, hsa-miR-4286, hsa-miR-4289, hsa-miR-4293, hsa-miR-4294, hsa-miR-4306, hsa-miR-4307, hsa-miR-4318, hsa-miR-432-5p,
hsa-miR-433-3p, hsa-miR-4330, hsa-miR-4427, hsa-miR-4428, hsa-miR-4430, hsa-miR-4433a-3p, hsa-miR-4433b-3p, hsa-miR-4434, hsa-miR-4435, hsa-miR-4436b-5p, hsa-miR-4438, hsa-miR-4441, hsa-miR-4446-5p, hsa-miR-4450, hsa-miR-4452, hsa-miR-4454, hsa-miR-4458, hsa-miR-4465, hsa-miR-4470, hsa-miR-4477b, hsa-miR-4478, hsa-miR-4487, hsa-miR-4488, hsa-miR-4500, hsa-miR-4501,
hsa-miR-450a-1-3p, hsa-miR-4510, hsa-miR-4514, hsa-miR-4516, hsa-miR-4525, hsa-miR-4537, hsa-miR-454-5p, hsa-miR-455-3p, hsa-miR-4632-3p, hsa-miR-4635, hsa-miR-4639-3p, hsa-miR-4643, hsa-miR-4644, hsa-miR-4645-5p, hsa-miR-4649-3p, hsa-miR-4649-5p, hsa-miR-4654, hsa-miR-466, hsa-miR-4665-5p, hsa-miR-4666a-3p, hsa-miR-4668-5p, hsa-miR-4673, hsa-miR-4680-3p, hsa-miR-4684-5p, hsa-miR-4685-5p,
hsa-miR-4688, hsa-miR-4689, hsa-miR-4691-5p, hsa-miR-4692, hsa-miR-4694-5p, hsa-miR-4695-5p, hsa-miR-4697-5p, hsa-miR-4698, hsa-miR-4701-3p, hsa-miR-4701-5p, hsa-miR-4710, hsa-miR-4713-5p, hsa-miR-4716-3p, hsa-miR-4717-5p, hsa-miR-4722-3p, hsa-miR-4722-5p, hsa-miR-4723-5p, hsa-miR-4725-3p, hsa-miR-4728-5p, hsa-miR-4731-3p, hsa-miR-4731-5p, hsa-miR-4735-3p, hsa-miR-4735-5p, hsa-miR-4736, hsa-miR-4739,
hsa-miR-4740-3p, hsa-miR-4742-3p, hsa-miR-4747-3p, hsa-miR-4747-5p, hsa-miR-4751, hsa-miR-4755-3p, hsa-miR-4755-5p, hsa-miR-4756-5p, hsa-miR-4760-3p, hsa-miR-4760-5p, hsa-miR-4761-5p, hsa-miR-4762-3p, hsa-miR-4763-3p, hsa-miR-4764-3p, hsa-miR-4764-5p, hsa-miR-4768-3p, hsa-miR-4769-5p, hsa-miR-4779, hsa-miR-4784, hsa-miR-4789-3p, hsa-miR-4789-5p, hsa-miR-4793-5p, hsa-miR-4801, hsa-miR-484, hsa-miR-485-3p,
hsa-miR-485-5p, hsa-miR-486-3p, hsa-miR-487b-3p, hsa-miR-490-3p, hsa-miR-491-5p, hsa-miR-493-3p, hsa-miR-495-3p, hsa-miR-497-5p, hsa-miR-5003-5p, hsa-miR-5004-5p, hsa-miR-5006-3p, hsa-miR-5007-3p, hsa-miR-500b-3p, hsa-miR-501-5p, hsa-miR-5010-5p, hsa-miR-5011-5p, hsa-miR-504-3p, hsa-miR-506-3p, hsa-miR-5089-5p, hsa-miR-5090, hsa-miR-512-3p, hsa-miR-513a-3p, hsa-miR-513a-5p, hsa-miR-513c-3p, hsa-miR-515-5p,
hsa-miR-516a-3p, hsa-miR-517a-3p, hsa-miR-517c-3p, hsa-miR-5187-3p, hsa-miR-5189-3p, hsa-miR-5193, hsa-miR-5194, hsa-miR-5196-3p, hsa-miR-5196-5p, hsa-miR-519a-3p, hsa-miR-519b-3p, hsa-miR-519c-3p, hsa-miR-519d-3p, hsa-miR-519d-5p, hsa-miR-519e-5p, hsa-miR-520a-3p, hsa-miR-520a-5p, hsa-miR-520b-3p, hsa-miR-520c-3p, hsa-miR-520d-3p, hsa-miR-520e-3p, hsa-miR-520g-3p, hsa-miR-520h, hsa-miR-524-5p, hsa-miR-525-5p,
hsa-miR-526b-3p, hsa-miR-526b-5p, hsa-miR-532-3p, hsa-miR-539-5p, hsa-miR-541-5p, hsa-miR-542-3p, hsa-miR-543, hsa-miR-545-5p, hsa-miR-548aa, hsa-miR-548aj-5p, hsa-miR-548ap-3p, hsa-miR-548as-3p, hsa-miR-548aw, hsa-miR-548c-3p, hsa-miR-548e-5p, hsa-miR-548f-5p, hsa-miR-548g-5p, hsa-miR-548m, hsa-miR-548o-3p, hsa-miR-548s, hsa-miR-548t-3p, hsa-miR-548v, hsa-miR-548x-5p, hsa-miR-5572, hsa-miR-5580-3p,
hsa-miR-5587-5p, hsa-miR-5588-3p, hsa-miR-5589-5p, hsa-miR-564, hsa-miR-567, hsa-miR-5683, hsa-miR-5684, hsa-miR-5689, hsa-miR-5691, hsa-miR-5692b, hsa-miR-5692c, hsa-miR-5693, hsa-miR-5696, hsa-miR-5697, hsa-miR-5698, hsa-miR-570-3p, hsa-miR-5703, hsa-miR-5704, hsa-miR-572, hsa-miR-576-5p, hsa-miR-578, hsa-miR-579-3p, hsa-miR-582-5p, hsa-miR-586, hsa-miR-588,
hsa-miR-591, hsa-miR-592, hsa-miR-603, hsa-miR-605-3p, hsa-miR-605-5p, hsa-miR-6072, hsa-miR-6077, hsa-miR-6081, hsa-miR-6083, hsa-miR-6086, hsa-miR-6127, hsa-miR-6129, hsa-miR-6130, hsa-miR-6131, hsa-miR-6133, hsa-miR-6134, hsa-miR-615-3p, hsa-miR-616-3p, hsa-miR-616-5p, hsa-miR-619-5p, hsa-miR-622, hsa-miR-623, hsa-miR-624-3p, hsa-miR-625-5p, hsa-miR-628-5p,
hsa-miR-640, hsa-miR-642a-5p, hsa-miR-649, hsa-miR-6499-3p, hsa-miR-650, hsa-miR-6500-3p, hsa-miR-6502-3p, hsa-miR-6504-3p, hsa-miR-6506-5p, hsa-miR-6507-5p, hsa-miR-651-5p, hsa-miR-6511a-5p, hsa-miR-6512-3p, hsa-miR-6513-3p, hsa-miR-6513-5p, hsa-miR-6516-5p, hsa-miR-652-5p, hsa-miR-655-5p, hsa-miR-656-3p, hsa-miR-658, hsa-miR-659-5p, hsa-miR-660-3p, hsa-miR-661, hsa-miR-664a-3p, hsa-miR-664b-3p,
hsa-miR-665, hsa-miR-6715a-3p, hsa-miR-6715b-3p, hsa-miR-6720-5p, hsa-miR-6721-5p, hsa-miR-6722-3p, hsa-miR-6727-3p, hsa-miR-6729-5p, hsa-miR-6732-5p, hsa-miR-6734-5p, hsa-miR-6736-3p, hsa-miR-6736-5p, hsa-miR-6737-5p, hsa-miR-6738-5p, hsa-miR-6740-5p, hsa-miR-6742-3p, hsa-miR-6743-5p, hsa-miR-6746-5p, hsa-miR-6747-3p, hsa-miR-6749-3p, hsa-miR-6751-5p, hsa-miR-6754-5p, hsa-miR-6755-5p, hsa-miR-6756-5p, hsa-miR-6759-3p,
hsa-miR-6760-3p, hsa-miR-6760-5p, hsa-miR-6766-5p, hsa-miR-6770-5p, hsa-miR-6771-3p, hsa-miR-6771-5p, hsa-miR-6773-3p, hsa-miR-6775-5p, hsa-miR-6776-5p, hsa-miR-6778-3p, hsa-miR-6778-5p, hsa-miR-6779-5p, hsa-miR-6780a-5p, hsa-miR-6780b-5p, hsa-miR-6783-5p, hsa-miR-6785-5p, hsa-miR-6787-3p, hsa-miR-6788-5p, hsa-miR-6790-3p, hsa-miR-6791-3p, hsa-miR-6792-3p, hsa-miR-6794-3p, hsa-miR-6794-5p, hsa-miR-6795-3p, hsa-miR-6797-5p,
hsa-miR-6799-5p, hsa-miR-6803-5p, hsa-miR-6804-3p, hsa-miR-6805-3p, hsa-miR-6805-5p, hsa-miR-6806-5p, hsa-miR-6807-5p, hsa-miR-6808-5p, hsa-miR-6812-5p, hsa-miR-6815-5p, hsa-miR-6819-5p, hsa-miR-6821-3p, hsa-miR-6825-5p, hsa-miR-6826-3p, hsa-miR-6829-3p, hsa-miR-6834-5p, hsa-miR-6835-3p, hsa-miR-6837-5p, hsa-miR-6838-5p, hsa-miR-6840-3p, hsa-miR-6843-3p, hsa-miR-6848-3p, hsa-miR-6849-3p, hsa-miR-6849-5p, hsa-miR-6851-5p,
hsa-miR-6855-5p, hsa-miR-6858-5p, hsa-miR-6861-3p, hsa-miR-6863, hsa-miR-6864-3p, hsa-miR-6865-3p, hsa-miR-6865-5p, hsa-miR-6868-3p, hsa-miR-6870-3p, hsa-miR-6870-5p, hsa-miR-6871-5p, hsa-miR-6872-3p, hsa-miR-6874-5p, hsa-miR-6875-5p, hsa-miR-6878-5p, hsa-miR-6879-3p, hsa-miR-6879-5p, hsa-miR-6883-5p, hsa-miR-6884-3p, hsa-miR-6884-5p, hsa-miR-6886-5p, hsa-miR-6887-3p, hsa-miR-6891-3p, hsa-miR-6892-3p, hsa-miR-6893-5p,
hsa-miR-7-5p, hsa-miR-7106-5p, hsa-miR-7109-5p, hsa-miR-7111-5p, hsa-miR-7113-5p, hsa-miR-7150, hsa-miR-7151-3p, hsa-miR-7155-3p, hsa-miR-7160-5p, hsa-miR-744-5p, hsa-miR-7515, hsa-miR-764, hsa-miR-765, hsa-miR-766-3p, hsa-miR-766-5p, hsa-miR-769-5p, hsa-miR-7849-3p, hsa-miR-7851-3p, hsa-miR-7854-3p, hsa-miR-7977, hsa-miR-8055, hsa-miR-8061, hsa-miR-8064, hsa-miR-8070, hsa-miR-8079,
hsa-miR-8485, hsa-miR-873-5p, hsa-miR-877-3p, hsa-miR-891a-3p, hsa-miR-9-5p, hsa-miR-92a-1-5p, hsa-miR-92a-2-5p, hsa-miR-92a-3p, hsa-miR-93-5p, hsa-miR-939-3p, hsa-miR-940, hsa-miR-942-3p, hsa-miR-942-5p, hsa-miR-9500, hsa-miR-96-5p, hsa-miR-98-3p, hsa-miR-98-5p, hsa-miR-99b-3p
